Organism: Canis lupus familiaris
Source: Gene Ontology annotations
Aspect: cellular component
Evidence codes: IBA biological aspect of ancestor; IEA electronic annotation

Genes annotated directly (5):
- BMAL1 (basic helix-loop-helix ARNT like 1): part of, IEA
- BMAL2 (basic helix-loop-helix ARNT like 2): part of, IEA
- CLOCK (clock circadian regulator): part of, IBA; IEA
- NPAS2 (neuronal PAS domain protein 2): part of, IBA; IEA
- PASD1 (PAS domain containing repressor 1): part of, IBA; IEA

GO term: CLOCK-BMAL transcription complex
Transcription factor complex which interacts with E-box regulatory elements in target genes, including Period (Per1, Per2, Per3) and Cryptochrome (Cry1, Cry2), to activate their transcription during the daytime. The CRY-PER complexes inhibit CLOCK-BMAL1-driven transcription in a negative feedback loop to generate circadian rhythms.
Identifier: GO:1990513
Synonyms: CLOCK/BMAL complex
Parent terms: is a RNA polymerase II transcription regulator complex
